EBALZOTAN
Homo sapiens, Probes & Drugs

Targets (4):
- HTR1A (5-hydroxytryptamine receptor 1A): biochemical pActivity 8.35
- HTR2C (5-hydroxytryptamine receptor 2C): biochemical pActivity 6.3
- HTR3A (5-hydroxytryptamine receptor 3A): biochemical pActivity 6.3
- HTR7 (5-hydroxytryptamine receptor 7): biochemical pActivity 6.62
